Organism: Homo sapiens
Source: CellMarker 2.0
Tissue: Lung
Condition: Lung Adenocarcinoma

Marker genes (3):
- GZMB (granzyme B): experiment (PMID 33972311)
- GZMH (granzyme H): experiment (PMID 33972311)
- PRF1 (perforin 1): experiment (PMID 33972311)

Cell type: Anti-tumor immune cell, Lung, Lung Adenocarcinoma
Papers: Resolving the Spatial and Cellular Architecture of Lung Adenocarcinoma by Multiregion Single-Cell Sequencing. Cancer discovery 2021 (PMID 33972311)
